Organism: Mus musculus
Source: Gene Ontology annotations
Aspect: molecular function
Evidence codes: IBA biological aspect of ancestor; IEA electronic annotation; ISO sequence orthology

Genes annotated directly (3):
- BC005624 (cDNA sequence BC005624): enables, ISO
- Eftud2 (elongation factor Tu GTP binding domain containing 2): enables, IBA
- Prpf8 (pre-mRNA processing factor 8): enables, IEA

GO term: U5 snRNA binding
Binding to a U5 small nuclear RNA (U5 snRNA).
Identifier: GO:0030623
Parent terms: is a snRNA binding
